Organism: Danio rerio
Source: Alliance of Genome Resources disease annotations
Evidence codes: IEA electronic annotation; TAS traceable author statement

Associated genes (42):
- drd2b (dopamine receptor D2b): implicated via orthology, IEA based on Drd2 (Rno)
- ptenb (phosphatase and tensin homolog B): marker via orthology, IEA based on Pten (Rno)
- psmc6 (proteasome 26S subunit, ATPase 6): implicated, TAS (hi3593Tg) PMID:36477359
- c3a.2 (complement C3a, tandem duplicate 2): marker via orthology, IEA based on C3 (Rno)
- c3a.4 (complement C3a, tandem duplicate 4): marker via orthology, IEA based on C3 (Rno)
- igf1rb (insulin like growth factor 1b receptor): marker via orthology, IEA based on Igf1r (Rno)
- dio3b (iodothyronine deiodinase 3b): marker via orthology, IEA based on Dio3 (Rno)
- drd2a (dopamine receptor D2a): implicated via orthology, IEA based on Drd2 (Rno)
- slc6a4a (solute carrier family 6 member 4a): marker via orthology, IEA based on Slc6a4 (Rno)
- ehmt2 (euchromatic histone lysine methyltransferase 2): marker via orthology, IEA based on Ehmt2 (Rno)
- pomcb (proopiomelanocortin b): implicated via orthology, IEA based on POMC (Hsa)
- dnmt3bb.1 (DNA methyltransferase 3 beta, tandem duplicate b.1): marker via orthology, IEA based on Dnmt3b (Rno)
- grin2ba (glutamate ionotropic receptor NMDA type subunit 2B a): marker via orthology, IEA based on Grin2b (Rno)
- dio3a (iodothyronine deiodinase 3a): marker via orthology, IEA based on Dio3 (Rno)
- rasgrf1 (Ras protein specific guanine nucleotide releasing factor 1): marker via orthology, IEA based on Rasgrf1 (Rno)
- hsd11b2 (hydroxysteroid 11-beta dehydrogenase 2): marker via orthology, IEA based on Hsd11b2 (Rno)
- per2 (period circadian clock 2): implicated via orthology, IEA based on PER2 (Hsa)
- grin2bb (glutamate ionotropic receptor NMDA type subunit 2B b): marker via orthology, IEA based on Grin2b (Rno)
- igf1ra (insulin like growth factor 1a receptor): marker via orthology, IEA based on Igf1r (Rno)
- setd7 (SET domain containing 7, histone lysine methyltransferase): marker via orthology, IEA based on Setd7 (Rno)
- oprl1 (opiate receptor-like 1): marker via orthology, IEA based on Oprl1 (Rno)
- igf1 (insulin like growth factor 1): marker via orthology, IEA based on Igf1 (Rno)
- prl2 (prolactin 2): marker via orthology, IEA based on Prl (Rno)
- oprk1 (opioid receptor, kappa 1): marker via orthology, IEA based on Oprk1 (Rno)
- nr3c2 (nuclear receptor subfamily 3, group C, member 2): marker via orthology, IEA based on Nr3c2 (Rno)
- c3a.1 (complement C3a, tandem duplicate 1): marker via orthology, IEA based on C3 (Rno)
- slc25a12 (solute carrier family 25 member 12): marker via orthology, IEA based on Slc25a12 (Rno)
- mat2ab (methionine adenosyltransferase 2Ab): marker via orthology, IEA based on Mat2a (Rno)
- mtr (5-methyltetrahydrofolate-homocysteine methyltransferase): marker via orthology, IEA based on Mtr (Rno)
- ube3a (ubiquitin protein ligase E3A): marker via orthology, IEA based on Ube3a (Rno)
- pnocb (prepronociceptin b): marker via orthology, IEA based on Pnoc (Rno)
- mat2aa (methionine adenosyltransferase 2Aa): marker via orthology, IEA based on Mat2a (Rno)
- gabrb3 (gamma-aminobutyric acid type A receptor subunit beta3): marker via orthology, IEA based on Gabrb3 (Rno)
- avp (arginine vasopressin): marker via orthology, IEA based on Avp (Rno)
- ptena (phosphatase and tensin homolog A): marker via orthology, IEA based on Pten (Rno)
- pomca (proopiomelanocortin a): implicated via orthology, IEA based on POMC (Hsa)
- pnoca (prepronociceptin a): marker via orthology, IEA based on Pnoc (Rno)
- mecp2 (methyl CpG binding protein 2): marker via orthology, IEA based on Mecp2 (Rno)
- oxt (oxytocin): marker via orthology, IEA based on Avp (Rno)
- dnmt1 (DNA methyltransferase 1): marker via orthology, IEA based on Dnmt1 (Rno)
- psmb1 (proteasome 20S subunit beta 1): implicated, TAS (hi2939Tg) PMID:36477359
- pdyn (prodynorphin): marker via orthology, IEA based on Pdyn (Rno)

Further genes annotated to more specific terms (14):
- rhoaa (ras homolog gene family, member Aa)
- arhgef10 (Rho guanine nucleotide exchange factor 10)
- tmcc1b (transmembrane and coiled-coil domain family 1b)
- rhocb (ras homolog family member Cb)
- tmcc1a (transmembrane and coiled-coil domain family 1a)
- rhoac (ras homolog gene family, member Ac)
- tmcc3 (transmembrane and coiled-coil domain family 3)
- rhoca (ras homolog family member Ca)
- ank3b (ankyrin 3b)
- slc13a2 (solute carrier family 13 member 2)
- rps6ka1 (ribosomal protein S6 kinase a, polypeptide 1)
- ank3a (ankyrin 3a)
- tmcc2 (transmembrane and coiled-coil domain family 2)
- rhoab (ras homolog gene family, member Ab)

Disease: fetal alcohol spectrum disorder
A specific developmental disorder and physical disorder that is characterized by physical, behavioral and learning birth defects resulting from maternal ingestion of alcohol during pregnancy.
Identifier: DOID:0050696
Synonyms: FAE (fetal alcohol effects); FASD; fetal alcohol syndrome; growth retardation, facial abnormalities, and central nervous system dysfunction
Parent terms: is a specific developmental disorder; is a alcohol-induced mental disorder; is a Fetal Diseases
Child terms with annotated genes: fetal alcohol syndrome (5); alcohol-related neurodevelopmental disorder (5); alcohol-related birth defects (4)
